# autosomal recessive distal hereditary motor neuronopathy 9

Organism: Homo sapiens
Source: Rat Genome Database disease ontology annotations
Evidence codes: IAGP association of genotype and phenotype

An autosomal recessive distal hereditary motor neuronopathy characterized by juvenile onset of distal muscle weakness and atrophy, resulting in gait difficulties and that has material basis in homozygous or compound heterozygous mutation in the COQ7 gene on chromosome 16p12.

Genes annotated directly (1):
- COQ7 (coenzyme Q7, hydroxylase): IAGP from ClinVar; IAGP from OMIM; IAGP from ClinVar PMID:25741868

Identifier: DOID:0081428
Synonyms: distal hereditary motor neuropathy, autosomal recessive 9; HMNR9
Parent terms: is a autosomal recessive distal hereditary motor neuronopathy
